Organism: Homo sapiens
Source: Enrichr library Elsevier Pathway Collection
Set type: genes taking part in a curated pathway
Resource: http://www.transgene.ru/disease-pathways/

Genes (56):
CD40LG, DLEU2, BCL2A1, CXCR5, CCND2, CDK2, CD5, MMP9, AKT1, BAX, MIR15A, TNFSF13B, IL24, CD47, MCL1, CCR7, TIE1, CDKN1A, IL7, MYC, MIR16-1, VEGFA, TNFSF4, IL6, LAIR1,
ATM, PRKCD, CXCL13, TNF, IRF4, TCL1A, BCL2, LPAR1, SYK, MAPK14, CD40, TNFSF14, DLEU7, ICAM1, GSK3B, MIR29A, CCL19, DAPK1, TNFSF13, IFNG, ADAM10, CD38, TNFRSF1A, FOXO3, CXCL12,
CXCR4, CD74, ZAP70, CD52, IL2, TP53

Set: Proteins Involved in B-Cell Chronic Lymphocytic Leukemia
